# telomerase inhibitor activity

Organism: Caenorhabditis elegans
Source: Gene Ontology annotations
Aspect: molecular function
Evidence codes: IBA biological aspect of ancestor

Binds to and stops, prevents or reduces the activity of telomerase.

Genes annotated directly (1):
- T23G7.3 (G-patch domain-containing protein): enables, IBA

Identifier: GO:0010521
Parent terms: is a enzyme inhibitor activity
